Relations of Homo sapiens RPS4XP21 in curated interaction databases, through Pathway Commons

RPS4XP21 interacts with PLEKHA4 (BioGRID) [PMID 31091453].